shoot apical meristem, shoot apex
Oryza sativa, Plant Cell Marker DataBase

Plant Ontology: PO:0020148
Tissue: shoot apex

Markers, experimental evidence (24):
- LOC107276890 (protein FLORAL ORGAN NUMBER2-like): PMID 31486529
- LOC107275471 (WUSCHEL-related homeobox 1-like): PMID 31048024, 31284830, 31486529
- LOC_Os01g34350: PMID 12750344
- LOC4333973 (homeobox protein knotted-1-like 6): PMID 33450933
- LOC4325312 (GTP-binding nuclear protein Ran-1-like): PMID 16361516
- LOC_Os01g63510: PMID 12904206
- LOC_Os03g55290: PMID 16905871
- LOC_Os04g39110: PMID 16905871
- LOC_Os03g51690: PMID 10080693, 10488233, 25194027
- LOC4340184 (protein RICE FLOWERING LOCUS T 1-like): PMID 31085810
- LOC_Os03g0140300: PMID 24498428
- LOC_Os04g56070: PMID 12783325
- LOC_Os04g55590: PMID DOI: 10.1105/tpc.112.103432
- LOC_Os03g33650: PMID 15672255
- LOC_Os06g41730: PMID 26121094
- LOC_Os03g13140: PMID 18567825
- LOC_Os02g56130: PMID 12783325
- LOC_Os02g42950: PMID 17676337
- LOC_Os05g03884: PMID 10080693, 10409508, 16001259, 22207572, 8104574, 8755613, 9869405
- LOC4334141 (MADS-box transcription factor 34-like): PMID 33450933
- LOC107277138 (protein ABERRANT PANICLE ORGANIZATION 1): PMID 33450933
- LOC_Os04g43050: PMID 15672255
- LOC_Os04g08034: PMID 16753820
- LOC_Os07g03770: PMID 10080693, 8104574, 9869405
